T cells, Lymph node
Mus musculus, singleCellBase

Subtypes: Exhausted T cells; Cytotoxic T cells; Effector memory T cells; Regulatory T cells (Treg)
Papers: Aging promotes reorganization ofthe CD4 T cell landscape toward extreme regulatory and effector phenotypes | Adaptive plasticity of IL-10 and IL-35 T cells cooperatively promotes tumor T cell exhaustion | A Potently Neutralizing Antibody Protects Mice against SARS-CoV-2 Infection
Tissue: Lymph node

Markers, PMID 31457092 (3):
Pdcd1, Tnfsf8, Lag3

Markers, PMID 31457092 (3):
Ctla2a, Eomes, Gzmk

Markers, PMID 31457092 (3):
- Itgb1 (integrin beta 1 (fibronectin receptor beta))
- S100a4 (S100 calcium binding protein A4)
- Lgals1 (lectin, galactose binding, soluble 1)

Markers, PMID 30936494 (1):
- Foxp3 (forkhead box P3)

Markers, PMID 31457092 (3):
- Foxp3 (forkhead box P3)
- Ikzf2 (IKAROS family zinc finger 2)
- Il2ra (interleukin 2 receptor, alpha chain)

Markers, PMID 32591393 (6):
- Ccr7 (C-C motif chemokine receptor 7)
- Il7r (interleukin 7 receptor)
- Cd3e (CD3 antigen, epsilon polypeptide)
- Ms4a4b (membrane-spanning 4-domains, subfamily A, member 4B)
- Cd8b1 (CD8 subunit beta 1)
- Cd3d (CD3 antigen, delta polypeptide)
